# Primary Fanconi renotubular syndrome

Organism: Homo sapiens
Source: Orphanet rare diseases and associated genes

A rare generalized, genetic disorder of proximal tubular transport characterized by excessive urine output with loss of low molecular weight solutes (amino acids, glucose, low-molecular weight proteins, organic acids, carnitine, calcium, phosphate, potassium, bicarbonate) and water, and which can be life threatening.

Associated genes (4):
- GATM (glycine amidinotransferase): disease-causing germline mutation(s), PMID:29654216
- SLC34A1 (solute carrier family 34 member 1): disease-causing germline mutation(s) (loss of function), PMID:20335586
- EHHADH (enoyl-CoA hydratase and 3-hydroxyacyl CoA dehydrogenase): disease-causing germline mutation(s), PMID:24401050
- NDUFAF6 (NADH:ubiquinone oxidoreductase complex assembly factor 6): disease-causing germline mutation(s), PMID:27466185

Identifier: ORPHA:3337
Parent terms: is a Genetic renal tubular disease; is a Rare renal tubular disease; is a Rare disorder potentially indicated for kidney transplant
